Organism: Homo sapiens
Source: miEAA, GO Annotations indirect mature

microRNAs (62):
hsa-miR-1258, hsa-miR-1261, hsa-miR-1262, hsa-miR-1297, hsa-miR-1304-3p, hsa-miR-1307-3p, hsa-miR-1343-3p, hsa-miR-183-5p, hsa-miR-186-5p, hsa-miR-190a-3p, hsa-miR-1913, hsa-miR-1976, hsa-miR-23a-5p, hsa-miR-23b-5p, hsa-miR-26a-5p, hsa-miR-26b-5p, hsa-miR-3133, hsa-miR-3161, hsa-miR-3189-5p, hsa-miR-324-3p, hsa-miR-3681-5p, hsa-miR-376b-5p, hsa-miR-376c-5p, hsa-miR-4279, hsa-miR-4284,
hsa-miR-4465, hsa-miR-4536-5p, hsa-miR-4638-5p, hsa-miR-4701-3p, hsa-miR-4722-3p, hsa-miR-4758-3p, hsa-miR-4772-3p, hsa-miR-5001-3p, hsa-miR-5011-5p, hsa-miR-508-5p, hsa-miR-542-3p, hsa-miR-5571-5p, hsa-miR-558, hsa-miR-5697, hsa-miR-5699-5p, hsa-miR-6512-3p, hsa-miR-660-3p, hsa-miR-6720-5p, hsa-miR-6727-3p, hsa-miR-6736-5p, hsa-miR-6741-3p, hsa-miR-6742-3p, hsa-miR-6747-3p, hsa-miR-6776-5p, hsa-miR-6778-3p,
hsa-miR-6783-3p, hsa-miR-6791-3p, hsa-miR-6829-3p, hsa-miR-6836-3p, hsa-miR-6849-3p, hsa-miR-6849-5p, hsa-miR-6852-5p, hsa-miR-6890-3p, hsa-miR-7153-3p, hsa-miR-766-3p, hsa-miR-891a-3p, hsa-miR-939-3p

microRNA set: regulation of hair follicle development (GO:0051797)
